GO term: P-body assembly
Species: Schizosaccharomyces pombe
Database: Gene Ontology annotations
Description: The aggregation, arrangement and bonding together of proteins and RNA molecules to form a cytoplasmic mRNA processing body.
Identifier: GO:0033962
Synonyms: cytoplasmic mRNA processing body assembly; P body assembly
Parent terms: is a membraneless organelle assembly
Aspect: biological process
Evidence codes: IBA biological aspect of ancestor; IMP mutant phenotype

Genes annotated directly (2):
- edc3 (mRNA-decapping enhancer Edc3): involved in, IMP PMID:24862735; IBA
- pdc1 (protein pdc1): involved in, IMP PMID:23319050; IMP PMID:24862735

Genes annotated directly: involved in, IBA (4):
lsm4, pdc2, ste13, sum2
